Holliday junction resolvase complex
Danio rerio, Gene Ontology annotations

An endodeoxyribonuclease complex that resolves the 4-way DNA intermediates of a Holliday junction into two separate duplex DNA molecules. Can be branch-migration associated.

Identifier: GO:0048476
Synonyms: resolvasome
Parent terms: is a endodeoxyribonuclease complex
Aspect: cellular component
Evidence codes: IBA biological aspect of ancestor; IEA electronic annotation

Genes annotated directly (2):
- eme2 (essential meiotic structure-specific endonuclease subunit 2): part of, IEA
- mus81 (MUS81 structure-specific endonuclease subunit): part of, IBA; IEA
